Organism: Homo sapiens
Source: Rat Genome Database disease ontology annotations
Evidence codes: IAGP association of genotype and phenotype

Genes annotated directly (1):
- COX10 (cytochrome c oxidase assembly factor heme A:farnesyltransferase COX10): IAGP from ClinVar; IAGP from OMIM; IAGP from ClinVar PMID:22592081; 1 more

Disease: mitochondrial complex IV deficiency nuclear type 3
A COX deficiency, benign infantile mitochondrial myopathy that has material basis in homozygous or compound heterozygous mutation in the COX10 gene on chromosome 17p12.
Identifier: DOID:0070492
Synonyms: MC4DN3
Parent terms: is a autosomal recessive disease; is a COX deficiency, benign infantile mitochondrial myopathy
